GO term: intracellular mRNA localization involved in pattern specification process
Species: Drosophila melanogaster
Database: Gene Ontology annotations
Description: Any process in which mRNA is transported to, or maintained in, a specific location within an oocyte that results in a pattern being established in the embryo.
Identifier: GO:0060810
Synonyms: intracellular mRNA localisation involved in pattern specification process
Parent terms: is a intracellular mRNA localization; part of pattern specification process
Child terms with annotated genes: intracellular mRNA localization involved in anterior/posterior axis specification (44)
Aspect: biological process
Evidence codes: IGI genetic interaction; IMP mutant phenotype

Genes annotated directly (5):
- egl (egalitarian): involved in, IMP PMID:27017624
- CkIIbeta (Casein kinase II beta subunit): involved in, IGI with CkIIalpha PMID:21949709
- D (Dichaete): involved in, IMP PMID:16894603
- glo (glorund): involved in, IMP PMID:19013444
- CkIIalpha (casein kinase IIalpha): involved in, IGI with CkIIbeta PMID:21949709

Further genes annotated to more specific terms (42):
asun aub bic btz capu CG7483 Chc chic DCP1 DCP2 DCTN2-p50 exu fs(1)K10 Ge-1 Grip128 Grip75 Hrb27C Hsp83 jvl Khc lost lsn mago Mer msps
orb osk par-1 Pat1 Rab6 Rbsn-5 rump SmD3 spir sqd Sry-delta stau swa Tm1 tsu Vps25 Vps36
